# Mitochondrial complex i subunits (MCI)

Organism: Drosophila melanogaster
Source: FlyBase gene groups

Mitochondrial complex i - accessory subunits (MCI-A) (31):
- NdufV3 (NADH:ubiquinone oxidoreductase subunit V3)
- ND-B14.5A (NADH dehydrogenase (ubiquinone) B14.5 A subunit)
- ND-PDSW (NADH dehydrogenase (ubiquinone) PDSW subunit)
- ND-B17.2 (NADH dehydrogenase (ubiquinone) B17.2 subunit)
- ND-B17 (NADH dehydrogenase (ubiquinone) B17 subunit)
- CG40472 (uncharacterized protein)
- ND-B15 (NADH dehydrogenase (ubiquinone) B15 subunit)
- ND-B14.7 (NADH dehydrogenase (ubiquinone) B14.7 subunit)
- ND-19 (NADH dehydrogenase (ubiquinone) 19 kDa subunit)
- ND-B14 (NADH dehydrogenase (ubiquinone) B14 subunit)
- ND-B12 (NADH dehydrogenase (ubiquinone) B12 subunit)
- ND-42 (NADH dehydrogenase (ubiquinone) 42 kDa subunit)
- ND-B18 (NADH dehydrogenase (ubiquinone) B18 subunit)
- ND-B14.5B (NADH dehydrogenase (ubiquinone) B14.5 B subunit)
- ND-MWFE (NADH dehydrogenase (ubiquinone) MWFE subunit)
- ND-MNLL (NADH dehydrogenase (ubiquinone) MNLL subunit)
- ND-13B (NADH dehydrogenase (ubiquinone) 13 kDa B subunit)
- ND-ASHI (NADH dehydrogenase (ubiquinone) ASHI subunit)
- ND-B16.6 (NADH dehydrogenase (ubiquinone) B16.6 subunit)
- ND-ACP (NADH dehydrogenase (ubiquinone) acyl carrier protein)
- ND-B14.5AL (NADH dehydrogenase (ubiquinone) B14.5 A subunit-like)
- ND-18 (NADH dehydrogenase (ubiquinone) 18 kDa subunit)
- ND-B22 (NADH dehydrogenase (ubiquinone) B22 subunit)
- ND-SGDH (NADH dehydrogenase (ubiquinone) SGDH subunit)
- ND-15 (NADH dehydrogenase (ubiquinone) 15 kDa subunit)
- ND-AGGG (NADH dehydrogenase (ubiquinone) AGGG subunit)
- NP15.6 (NP15.6)
- ND-39 (NADH dehydrogenase (ubiquinone) 39 kDa subunit)
- NdufA3 (NADH:ubiquinone oxidoreductase subunit A3)
- ND-13A (NADH dehydrogenase (ubiquinone) 13 kDa A subunit)
- ND-B8 (NADH dehydrogenase (ubiquinone) B8 subunit)

Mitochondrial complex i - core subunits (MCI-C) (19):
mt:ND1, mt:ND2, mt:ND3, mt:ND4, mt:ND4L, mt:ND5, mt:ND6, ND-20, ND-20L, ND-23, ND-24, ND-24L, ND-30, ND-49, ND-49L, ND-51, ND-51L1, ND-51L2, ND-75

Identifier: FBgg0000487
Parent terms: subgroup of Oxidoreduction-driven transmembrane transporters (OXRED-TMT); subgroup of Oxidative phosphorylation functional groups (OXPHOS)
Child terms with annotated genes: Mitochondrial complex i - accessory subunits (MCI-A) (31); Mitochondrial complex i - core subunits (MCI-C) (19)
